# regulation of mitotic spindle elongation

Organism: Candida parapsilosis CDC317
Source: Gene Ontology annotations
Aspect: biological process
Evidence codes: IEA electronic annotation

Any process that modulates the frequency, rate or extent of the cell cycle process in which the distance is lengthened between poles of the mitotic spindle.

Genes annotated directly (1):
- CPAR2_702230 (Ran guanyl-nucleotide exchange factor): acts upstream of or within, IEA

Further genes annotated to more specific terms (4):
- AFL1 (inositol polyphosphate kinase)
- CDC28 (cyclin-dependent serine/threonine-protein kinase)
- DBF2 (serine/threonine-protein kinase)
- CDC14 (phosphoprotein phosphatase)

Identifier: GO:0032888
Parent terms: is a regulation of spindle elongation; part of regulation of mitotic sister chromatid segregation
Regulates: regulates mitotic spindle elongation
Child terms with annotated genes: regulation of mitotic spindle elongation (spindle phase three) (1); negative regulation of mitotic spindle elongation (1); positive regulation of mitotic spindle elongation (2)
